# inositol-1,3,4,5-tetrakisphosphate 6-kinase activity

Organism: Mus musculus
Source: Gene Ontology annotations
Aspect: molecular function
Evidence codes: IEA electronic annotation; ISO sequence orthology; ISS sequence or structural similarity

Catalysis of the reaction: 1D-myo-inositol 1,3,4,5-tetrakisphosphate + ATP = 1D-myo-inositol 1,3,4,5,6-pentakisphosphate + ADP + H+.

Genes annotated directly (2):
- Ipmk (inositol polyphosphate multikinase): enables, ISS; ISO; IEA
- Itpk1 (inositol 1,3,4-triphosphate 5/6 kinase): enables, ISS; IEA; ISO

Identifier: GO:0000825
Synonyms: inositol 1,3,4,5-tetrakisphosphate 6-kinase activity
Parent terms: is a inositol tetrakisphosphate kinase activity
